Organism: Homo sapiens
Source: Enrichr library GO Biological Process 2026
Set type: genes annotated to a Gene Ontology biological process
Resource: http://www.geneontology.org/

Genes (10):
ALPL, AQP3, BGLAP, CDKN2D, CDON, CYP24A1, CYP27B1, FES, SFRP1, SPP1

Gene set: Response to Vitamin D (GO:0033280)
